jaw row breeding tubercle
Danio rerio, ZFIN single-gene phenotypes, by affected structure or process

Surface structures composed of breeding tubercles arranged in a double row in the medial region on each side of the lower jaw.

Identifier: ZFA:0005798
Parent terms: is a breeding tubercle
Aspect: zebrafish anatomy

Genes whose perturbation gives this phenotype (1):
- tp63 (tumor protein p63): (decreased amount) tp63<hu2525/hu2525> ZDB-PUB-140317-29; (decreased size) tp63<hu2525/hu2525> ZDB-PUB-140317-29
